# TG(16:0/18:4(6Z,9Z,12Z,15Z)/18:3(6Z,9Z,12Z))

Organism: Homo sapiens
Source: Harmonizome dataset HMDB Metabolites of Enzymes
Set type: metabolite
Association: protein-metabolite associations by manual literature curation
Measurement: association by literature curation

Genes (34):
APOA1, APOA4, APOA5, APOB, APOC3, APOE, CD36, CEL, CES1, CETP, CPT1A, CPT1B, CPT2, DGAT1, DGAT2, LIPA, LIPC, LIPE, LIPF, LIPG, LPL, MGLL, MOGAT1, MOGAT2, MOGAT3,
MTTP, P4HB, PLB1, PNLIP, PNLIPRP1, PNLIPRP2, PNPLA3, PNPLA4, SLC27A1

Link: http://www.hmdb.ca/metabolites/HMDB44515
